Relations of Homo sapiens TEPSIN in MSigDB transcription factor motif sets, through Pathway Commons

TEPSIN has its expression controlled by HMX1.